Organism: Xenopus tropicalis
Source: Gene Ontology annotations
Aspect: molecular function
Evidence codes: IBA biological aspect of ancestor

Genes annotated directly (1):
- pmch (pro-melanin concentrating hormone): enables, IBA

GO term: type 1 melanin-concentrating hormone receptor binding
Binding to a type 1 melanin-concentrating hormone receptor.
Identifier: GO:0031777
Parent terms: is a melanin-concentrating hormone receptor binding
